Organism: Homo sapiens
Source: Harmonizome dataset DisGeNET Gene-Phenotype Associations
Set type: phenotype
Association: gene-phenotype associations curated from genetic association studies
Measurement: genetic association by data aggregation from genome-wide association and other genetic association studies

Genes (68):
- ADA (adenosine deaminase)
- ADAR (adenosine deaminase RNA specific)
- AIRE (autoimmune regulator)
- ARVCF (ARVCF delta catenin family member)
- BTK (Bruton tyrosine kinase)
- C1GALT1C1 (C1GALT1 specific chaperone 1)
- C1R (complement C1r)
- CAV1 (caveolin 1)
- CCN2 (cellular communication network factor 2)
- CCR6 (C-C motif chemokine receptor 6)
- CD19 (CD19 molecule)
- CHD7 (chromodomain helicase DNA binding protein 7)
- COMT (catechol-O-methyltransferase)
- CORIN (corin, serine peptidase)
- CR2 (complement C3d receptor 2)
- CTLA4 (cytotoxic T-lymphocyte associated protein 4)
- DCLRE1C (DNA cross-link repair 1C)
- DNASE1L3 (deoxyribonuclease 1L3)
- FLT1 (fms related receptor tyrosine kinase 1)
- GP1BB (glycoprotein Ib platelet subunit beta)
- GPR35 (G protein-coupled receptor 35)
- HIRA (histone cell cycle regulator)
- HLA-DPA1 (major histocompatibility complex, class II, DP alpha 1)
- HLA-DPB1 (major histocompatibility complex, class II, DP beta 1)
- HLA-DQB1 (major histocompatibility complex, class II, DQ beta 1)
- HLA-DRB1 (major histocompatibility complex, class II, DR beta 1)
- HNF1A (HNF1 homeobox A)
- ICOS (inducible T cell costimulator)
- IFIH1 (interferon induced with helicase C domain 1)
- IL2RG (interleukin 2 receptor subunit gamma)
- IL6 (interleukin 6)
- IL7R (interleukin 7 receptor)
- IRF5 (interferon regulatory factor 5)
- ITCH (itchy E3 ubiquitin protein ligase)
- ITK (IL2 inducible T cell kinase)
- ITPR3 (inositol 1,4,5-trisphosphate receptor type 3)
- JMJD1C (jumonji domain containing 1C)
- KIAA0319L (KIAA0319 like)
- LACC1 (laccase domain multifunctional purine nucleosidase 1)
- LCK (LCK proto-oncogene, Src family tyrosine kinase)
- LIG4 (DNA ligase 4)
- LMNB2 (lamin B2)
- MIF (macrophage migration inhibitory factor)
- MST1 (macrophage stimulating 1)
- NHEJ1 (non-homologous end joining factor 1)
- PAX4 (paired box 4)
- PRTN3 (proteinase 3)
- PTPN22 (protein tyrosine phosphatase non-receptor type 22)
- RAG1 (recombination activating 1)
- RAG2 (recombination activating 2)
- RNASEH2A (ribonuclease H2 subunit A)
- RNASEH2B (ribonuclease H2 subunit B)
- RNASEH2C (ribonuclease H2 subunit C)
- RREB1 (ras responsive element binding protein 1)
- SAMHD1 (SAM and HD domain containing deoxynucleoside triphosphate triphosphohydrolase 1)
- SEC24C (SEC24 homolog C, COPII component)
- SERPING1 (serpin family G member 1)
- SH2B3 (SH2B adaptor protein 3)
- STOX1 (storkhead box 1)
- TBX1 (T-box transcription factor 1)
- TCF4 (transcription factor 4)
- TNFRSF13B (TNF receptor superfamily member 13B)
- TNFRSF13C (TNF receptor superfamily member 13C)
- TREX1 (three prime repair exonuclease 1)
- UFD1 (ubiquitin recognition factor in ER associated degradation 1)
- WAS (WASP actin nucleation promoting factor)
- WIPF1 (WAS/WASL interacting protein family member 1)
- ZAP70 (zeta chain of T cell receptor associated protein kinase 70)

Gene list: Autoimmune State
Link: https://www.disgenet.org/browser/0/1/0/C0004368
